microRNA set: monocarboxylic acid transport (GO:0015718)
Species: Homo sapiens
Database: miEAA, GO Annotations indirect mature

microRNAs (371):
hsa-let-7a-3p, hsa-let-7a-5p, hsa-let-7b-3p, hsa-let-7b-5p, hsa-let-7c-5p, hsa-let-7d-5p, hsa-let-7e-5p, hsa-let-7f-1-3p, hsa-let-7f-5p, hsa-let-7g-5p, hsa-let-7i-5p, hsa-miR-1-3p, hsa-miR-106b-5p, hsa-miR-1202, hsa-miR-122-5p, hsa-miR-1226-5p, hsa-miR-1229-3p, hsa-miR-1236-3p, hsa-miR-124-3p, hsa-miR-125b-5p, hsa-miR-1267, hsa-miR-1273h-5p, hsa-miR-1276, hsa-miR-1277-5p, hsa-miR-128-3p,
hsa-miR-129-5p, hsa-miR-1294, hsa-miR-1343-3p, hsa-miR-143-5p, hsa-miR-145-5p, hsa-miR-149-3p, hsa-miR-153-3p, hsa-miR-16-5p, hsa-miR-17-5p, hsa-miR-1827, hsa-miR-186-3p, hsa-miR-188-5p, hsa-miR-18a-3p, hsa-miR-190a-3p, hsa-miR-191-5p, hsa-miR-1913, hsa-miR-1914-3p, hsa-miR-192-5p, hsa-miR-194-5p, hsa-miR-197-3p, hsa-miR-1972, hsa-miR-202-3p, hsa-miR-204-5p, hsa-miR-20a-3p, hsa-miR-20a-5p,
hsa-miR-20b-3p, hsa-miR-20b-5p, hsa-miR-211-5p, hsa-miR-2114-5p, hsa-miR-2115-5p, hsa-miR-215-3p, hsa-miR-215-5p, hsa-miR-216a-3p, hsa-miR-23b-3p, hsa-miR-24-3p, hsa-miR-26b-5p, hsa-miR-27a-3p, hsa-miR-27b-3p, hsa-miR-29a-3p, hsa-miR-29b-3p, hsa-miR-29c-3p, hsa-miR-300, hsa-miR-302a-5p, hsa-miR-302c-5p, hsa-miR-3074-5p, hsa-miR-30a-3p, hsa-miR-30b-3p, hsa-miR-30c-1-3p, hsa-miR-30c-2-3p, hsa-miR-30d-3p,
hsa-miR-30e-3p, hsa-miR-31-3p, hsa-miR-3117-5p, hsa-miR-3119, hsa-miR-3120-3p, hsa-miR-3121-3p, hsa-miR-3124-3p, hsa-miR-3135a, hsa-miR-3135b, hsa-miR-3147, hsa-miR-3148, hsa-miR-3152-3p, hsa-miR-3166, hsa-miR-3183, hsa-miR-3194-3p, hsa-miR-3202, hsa-miR-320a-3p, hsa-miR-324-3p, hsa-miR-329-5p, hsa-miR-335-5p, hsa-miR-33a-3p, hsa-miR-33a-5p, hsa-miR-33b-5p, hsa-miR-340-5p, hsa-miR-342-3p,
hsa-miR-3529-5p, hsa-miR-3606-5p, hsa-miR-3614-5p, hsa-miR-3616-3p, hsa-miR-3650, hsa-miR-3652, hsa-miR-3658, hsa-miR-3663-3p, hsa-miR-367-5p, hsa-miR-3672, hsa-miR-3675-3p, hsa-miR-3677-5p, hsa-miR-3680-3p, hsa-miR-3681-3p, hsa-miR-3684, hsa-miR-3688-3p, hsa-miR-3689a-3p, hsa-miR-3689b-3p, hsa-miR-3689c, hsa-miR-3714, hsa-miR-374a-5p, hsa-miR-374b-3p, hsa-miR-374b-5p, hsa-miR-376a-2-5p, hsa-miR-376a-3p,
hsa-miR-376a-5p, hsa-miR-377-5p, hsa-miR-378a-5p, hsa-miR-379-5p, hsa-miR-380-5p, hsa-miR-381-3p, hsa-miR-383-3p, hsa-miR-3910, hsa-miR-3925-3p, hsa-miR-3929, hsa-miR-3936, hsa-miR-3942-3p, hsa-miR-3972, hsa-miR-3978, hsa-miR-421, hsa-miR-425-5p, hsa-miR-4252, hsa-miR-4274, hsa-miR-4276, hsa-miR-4282, hsa-miR-4284, hsa-miR-4294, hsa-miR-4307, hsa-miR-431-5p, hsa-miR-4324,
hsa-miR-4422, hsa-miR-4423-3p, hsa-miR-4423-5p, hsa-miR-4425, hsa-miR-4427, hsa-miR-4430, hsa-miR-4438, hsa-miR-4446-5p, hsa-miR-4451, hsa-miR-4455, hsa-miR-4458, hsa-miR-4464, hsa-miR-4478, hsa-miR-4486, hsa-miR-4493, hsa-miR-4495, hsa-miR-4500, hsa-miR-4503, hsa-miR-450b-3p, hsa-miR-4511, hsa-miR-4519, hsa-miR-4522, hsa-miR-4524a-5p, hsa-miR-4524b-5p, hsa-miR-4533,
hsa-miR-4649-3p, hsa-miR-4649-5p, hsa-miR-4650-3p, hsa-miR-4666a-3p, hsa-miR-4687-5p, hsa-miR-4709-5p, hsa-miR-4710, hsa-miR-4712-3p, hsa-miR-4719, hsa-miR-4721, hsa-miR-4722-3p, hsa-miR-4722-5p, hsa-miR-4723-3p, hsa-miR-4724-5p, hsa-miR-4727-5p, hsa-miR-4728-5p, hsa-miR-4729, hsa-miR-4733-5p, hsa-miR-4740-3p, hsa-miR-4748, hsa-miR-4755-3p, hsa-miR-4763-5p, hsa-miR-4764-5p, hsa-miR-4768-3p, hsa-miR-4780,
hsa-miR-4793-3p, hsa-miR-4798-3p, hsa-miR-484, hsa-miR-485-5p, hsa-miR-488-3p, hsa-miR-496, hsa-miR-5001-3p, hsa-miR-5002-5p, hsa-miR-5003-3p, hsa-miR-5006-3p, hsa-miR-5006-5p, hsa-miR-5011-5p, hsa-miR-504-3p, hsa-miR-506-3p, hsa-miR-506-5p, hsa-miR-508-5p, hsa-miR-5089-5p, hsa-miR-5100, hsa-miR-513a-5p, hsa-miR-516a-3p, hsa-miR-516b-3p, hsa-miR-5190, hsa-miR-5194, hsa-miR-5195-3p, hsa-miR-5197-3p,
hsa-miR-519d-3p, hsa-miR-520g-3p, hsa-miR-520h, hsa-miR-539-5p, hsa-miR-545-3p, hsa-miR-548a-3p, hsa-miR-548ad-3p, hsa-miR-548ae-3p, hsa-miR-548ah-3p, hsa-miR-548aj-3p, hsa-miR-548am-3p, hsa-miR-548aq-3p, hsa-miR-548ar-3p, hsa-miR-548az-3p, hsa-miR-548b-3p, hsa-miR-548e-3p, hsa-miR-548f-3p, hsa-miR-548j-3p, hsa-miR-548m, hsa-miR-548p, hsa-miR-548v, hsa-miR-548x-3p, hsa-miR-552-5p, hsa-miR-5571-5p, hsa-miR-5580-3p,
hsa-miR-5582-3p, hsa-miR-5582-5p, hsa-miR-5588-3p, hsa-miR-5589-3p, hsa-miR-563, hsa-miR-5681a, hsa-miR-5684, hsa-miR-5690, hsa-miR-5691, hsa-miR-5693, hsa-miR-5698, hsa-miR-570-3p, hsa-miR-576-5p, hsa-miR-582-3p, hsa-miR-585-5p, hsa-miR-593-3p, hsa-miR-603, hsa-miR-605-5p, hsa-miR-6074, hsa-miR-6079, hsa-miR-6083, hsa-miR-6086, hsa-miR-6124, hsa-miR-615-3p, hsa-miR-623,
hsa-miR-624-3p, hsa-miR-643, hsa-miR-6499-3p, hsa-miR-6501-5p, hsa-miR-6502-3p, hsa-miR-6504-3p, hsa-miR-6511a-3p, hsa-miR-6511b-3p, hsa-miR-6512-3p, hsa-miR-6513-5p, hsa-miR-655-5p, hsa-miR-656-3p, hsa-miR-661, hsa-miR-665, hsa-miR-6720-5p, hsa-miR-6727-3p, hsa-miR-6728-5p, hsa-miR-6729-5p, hsa-miR-6730-5p, hsa-miR-6738-3p, hsa-miR-6738-5p, hsa-miR-6742-3p, hsa-miR-6747-3p, hsa-miR-6761-5p, hsa-miR-6769b-3p,
hsa-miR-6773-3p, hsa-miR-6779-5p, hsa-miR-6780a-3p, hsa-miR-6780a-5p, hsa-miR-6780b-3p, hsa-miR-6783-3p, hsa-miR-6783-5p, hsa-miR-6785-5p, hsa-miR-6788-5p, hsa-miR-6792-5p, hsa-miR-6799-5p, hsa-miR-6804-5p, hsa-miR-6805-3p, hsa-miR-6807-5p, hsa-miR-6808-5p, hsa-miR-6814-5p, hsa-miR-6815-3p, hsa-miR-6824-5p, hsa-miR-6825-5p, hsa-miR-6832-3p, hsa-miR-6835-3p, hsa-miR-6849-3p, hsa-miR-6852-5p, hsa-miR-6856-3p, hsa-miR-6863,
hsa-miR-6864-3p, hsa-miR-6866-3p, hsa-miR-6872-3p, hsa-miR-6879-3p, hsa-miR-6881-3p, hsa-miR-6883-5p, hsa-miR-6884-5p, hsa-miR-6886-3p, hsa-miR-6886-5p, hsa-miR-6893-5p, hsa-miR-7106-5p, hsa-miR-7109-3p, hsa-miR-7111-3p, hsa-miR-7151-3p, hsa-miR-7154-5p, hsa-miR-7160-3p, hsa-miR-7160-5p, hsa-miR-7162-3p, hsa-miR-7162-5p, hsa-miR-744-3p, hsa-miR-759, hsa-miR-766-3p, hsa-miR-769-3p, hsa-miR-7703, hsa-miR-7849-3p,
hsa-miR-7850-5p, hsa-miR-7977, hsa-miR-8055, hsa-miR-8060, hsa-miR-8069, hsa-miR-8076, hsa-miR-8485, hsa-miR-873-3p, hsa-miR-877-3p, hsa-miR-887-5p, hsa-miR-890, hsa-miR-891b, hsa-miR-892c-5p, hsa-miR-924, hsa-miR-93-5p, hsa-miR-936, hsa-miR-938, hsa-miR-939-3p, hsa-miR-940, hsa-miR-98-3p, hsa-miR-98-5p
